Disease: leukodystrophy, hypomyelinating, 8, with or without oligodontia and/or hypogonadotropic hypogonadism
Species: Homo sapiens
Database: GenCC gene-disease validity submissions
Identifier: MONDO:0013722

Genes (1):
- POLR3B (RNA polymerase III subunit B): definitive (autosomal recessive, Illumina) PMID:18044988 PMID:22036171; strong (autosomal recessive, Labcorp Genetics (formerly Invitae)) PMID:22036172 PMID:25339210; definitive (autosomal recessive, G2P); strong (autosomal recessive, PanelApp Australia) PMID:22036171 PMID:22036172
